Organism: Sus scrofa
Source: Gene Ontology annotations
Aspect: cellular component
Evidence codes: IEA electronic annotation

Genes annotated directly (1):
- S100A8 (S100 calcium binding protein A8): part of, IEA

GO term: calprotectin complex
A protein complex composed of S100A8 and S100A9 and capable of limiting Mn(2+) and Zn(2+) availability at sites of infection. Also binds Ca(2+). Expressed and released by neutrophils and epithelial cells, it exhibits broad-spectrum antimicrobial activity attributed to its metal-binding properties. Endogenous ligand of toll-like receptor 4 (TLR4) and of the receptor for advanced glycation end products (RAGE) initiating signal transduction through NF-kappa-B pathways.
Identifier: GO:1990660
Parent terms: is a protein-containing complex
